# regulation of mononuclear cell migration

Organism: Homo sapiens
Source: Harmonizome dataset GO Biological Process Annotations 2025
Set type: biological process
Association: gene-biological process associations from curated gene annotations
Measurement: association by literature curation

Any process that modulates the rate, frequency or extent of mononuclear cell migration. Mononuclear cell migration is the movement of a mononuclear cell within or between different tissues and organs of the body. (Gene Ontology, GO_0071675)

Genes (11):
NINJ1 CSF1R LGALS3 SLIT2 CD81 AIF1 LYN STK10 TNF BMP5 MSN

Link: http://amigo.geneontology.org/amigo/term/GO:0071675
